Gene set: TG(18:3(6Z,9Z,12Z)/22:5(4Z,7Z,10Z,13Z,16Z)/20:4(8Z,11Z,14Z,17Z))
Species: Homo sapiens
Database: Harmonizome dataset HMDB Metabolites of Enzymes
Link: http://www.hmdb.ca/metabolites/HMDB53162
Set type: metabolite
Association: protein-metabolite associations by manual literature curation
Measurement: association by literature curation

Genes (34):
DGAT2, MGLL, PNPLA4, CES1, PNLIP, CPT1A, P4HB, LIPC, LPL, APOE, PLB1, SLC27A1, LIPE, DGAT1, CPT1B, PNLIPRP1, LIPF, MTTP, CPT2, APOA5, PNPLA3, CD36, CEL, APOC3, MOGAT2,
PNLIPRP2, CETP, LIPG, MOGAT3, LIPA, MOGAT1, APOA4, APOB, APOA1
